ABalpapp
Caenorhabditis elegans, Alliance of Genome Resources curated wild-type expression

embryonic cell

Identifier: WBbt:0006607
Parent terms: is a embryonic cell

Genes expressed here (5):
- elt-6 (Transcription factor elt-6): (Nematoda Life Stage, in situ reporter) PMID:11532911
- pes-1 (Forkhead box protein pes-1): (Nematoda Life Stage, in situ reporter) PMID:8162851
- hlh-2 (Helix-loop-helix protein hlh-2): (Nematoda Life Stage, immunohistochemistry) PMID:9187144
- egl-18 (Putative transcription factor egl-18): (Nematoda Life Stage, in situ reporter) PMID:11532911
- pha-4 (Defective pharyngeal development protein 4): (Nematoda Life Stage, immunohistochemistry) PMID:9649499
